Organism: Mus musculus (genes given as human orthologs)
Source: Harmonizome dataset MPO Gene-Phenotype Associations
Set type: phenotype
Association: gene-phenotype associations from phenotyping studies of knockout mice
Measurement: association by various assays depending on phenotype

Genes (17):
- F3 (coagulation factor III, tissue factor)
- TLR2 (toll like receptor 2)
- IFIT2 (interferon induced protein with tetratricopeptide repeats 2)
- SMG1 (SMG1 nonsense mediated mRNA decay associated PI3K related kinase)
- NLRP3 (NLR family pyrin domain containing 3)
- IL6R (interleukin 6 receptor)
- PARP1 (poly(ADP-ribose) polymerase 1)
- TNFRSF1A (TNF receptor superfamily member 1A)
- PILRB (paired immunoglobin like type 2 receptor beta)
- PRKCE (protein kinase C epsilon)
- PYCARD (PYD and CARD domain containing)
- GBP5 (guanylate binding protein 5)
- IL1B (interleukin 1 beta)
- NFKBIB (NFKB inhibitor beta)
- NFE2L2 (NFE2 like bZIP transcription factor 2)
- CASP4 (caspase 4)
- TNF (tumor necrosis factor)

Gene set: decreased circulating interleukin-1 beta level
reduction in the amount in the blood of an interleukin-1 subtype that is synthesized as an inactive membrane-bound pro-protein on monocytes, macrophages and other cells; proteolytic processing of the precursor form by caspase 1 results in release of the active form of interleukin-1beta from the membrane (Mammalian Phenotype Ontology, MP_0008642)
Link: http://www.informatics.jax.org/searches/Phat.cgi?id=MP:0008642
